microRNA set: oxidized base lesion DNA N-glycosylase activity (GO:0000702)
Species: Mus musculus
Database: miEAA, GO Annotations indirect mature

microRNAs (3):
- mmu-miR-1896
- mmu-miR-1199-5p
- mmu-miR-466f-3p
